# regulation of interleukin-8 production

Organism: Homo sapiens
Source: Harmonizome dataset GO Biological Process Annotations 2015
Set type: biological process

Any process that modulates the frequency, rate, or extent of interleukin-8 production. (Gene Ontology, GO_0032677)

Genes (50):
ADIPOQ, AFAP1L2, ANXA1, ANXA4, APOA2, ARRB1, BCL10, BCL3, BPI, C5AR2, CACTIN, CD2, CD58, CRP, DDIT3, ELANE, F2R, F2RL1, FADD, FCN1, FFAR2, GDF2, HYAL2, IL17F, IL1B,
KLF4, LBP, MAP2K5, MAVS, NLRP10, OTUD7B, PARK7, PRG3, PRKD2, PYCARD, RIGI, RIPK1, SERPINE1, SSC5D, TIRAP, TLR2, TLR3, TLR4, TLR5, TLR7, TLR8, TLR9, TNF, WNT5A, ZNF580

Link: http://amigo.geneontology.org/amigo/term/GO:0032677
